Organism: Arabidopsis thaliana
Source: Gene Ontology annotations
Aspect: molecular function
Evidence codes: IBA biological aspect of ancestor; IEA electronic annotation

Genes annotated directly (3):
- AT1G44180 (Peptidase M20/M25/M40 family protein): enables, IEA; IBA
- AQI (Peptidase M20/M25/M40 family protein): enables, IEA; IBA
- AT1G44820 (Peptidase M20/M25/M40 family protein): enables, IEA; IBA

GO term: aminoacylase activity
Catalysis of the reaction: an N-acyl-L-amino acid + H2O = a carboxylate + an L-amino acid.
Identifier: GO:0004046
Parent terms: is a hydrolase activity, acting on carbon-nitrogen (but not peptide) bonds, in linear amides
